Relations of Homo sapiens PPP1R12C in MSigDB transcription factor motif sets, through Pathway Commons

PPP1R12C has its expression controlled by ATF2; CBFA2T2; CBFA2T3; IL10; IRF1; RUNX1; RUNX2; TFAP2A; TGIF1.